# Blindness

Organism: Homo sapiens
Source: Enrichr library DisGeNET
Set type: genes associated with a disease
Resource: https://www.disgenet.org

Genes (163):
NEK2, ZNF423, RDH12, SAG, ATIC, TMEM237, LCA5, LAMB2, ALMS1, ARL6, TMEM216, LARGE1, PMPCA, NRL, POMGNT1, RGR, POMT2, BEST1, RPGR, SPATA7, SMCHD1, COL2A1, FSCN2, ROM1, NDUFAF4,
ELOVL4, ARL2BP, FKTN, NDUFAF3, CC2D2A, RP1, NDUFS1, NDUFS4, RHO, TMEM67, NDUFAF2, FREM2, TMEM231, RP9, NUBPL, PIK3R2, PPT1, SNRNP200, HEXB, TCIRG1, TTC8, PDE6B, NDUFB9, FZD4, CLN3,
ZNF513, DHDDS, B4GAT1, NDUFS3, GJB2, NDUFAF1, FAM161A, GM2A, PRPH2, NDUFA1, RLBP1, NR2E3, ADAMTS10, GALC, NDUFV1, CRX, PRPF4, NAA10, TUB, CEP290, GUCY2D, GNAS, SCAPER, NDUFAF5, CAPN5,
PDE6G, BCOR, AHI1, CA4, MAK, FOXRED1, OFD1, AGBL5, PRPF31, CNGA3, IFT140, TIMMDC1, CLRN1, RP2, NXNL1, PCARE, TOPORS, GUCA1B, PQBP1, IFT172, FKRP, ACTB, NDUFV2, ARV1, PLOD1,
CDHR1, MFSD8, BBS2, TMEM138, PDC, MERTK, CTC1, LRP5, KLHL7, EYS, PRPF8, KIZ, PDE6A, NDUFA11, FRAS1, ABCD1, TMEM126B, NDUFB3, ATP1A3, FBN1, RBP3, REEP6, HGSNAT, ARHGEF18, IMPDH1,
SLC7A14, RPE65, PROS1, ZNF408, CNGB1, TNFSF11, CNGA1, SCN1A, POMT1, CRB1, NDUFS2, ASPA, TULP1, CFAP418, CERKL, IDH3B, OAT, PROM1, PRPF6, PLG, LRAT, NUB1, FLVCR1, SEMA4A, USH2A,
PRPF3, NDP, CDH3, ABCA4, B3GALNT2, NDUFS6, HEXA, IMPG2, PRCD, TIMM8A, AIPL1, GRIP1, MT-ATP6
